# ribose 1-dehydrogenase (NADP+) activity

Organism: Canis lupus familiaris
Source: Gene Ontology annotations
Aspect: molecular function
Evidence codes: IEA electronic annotation

Catalysis of the reaction: H2O + NADP+ + ribofuranose = D-ribonate + 2 H+ + NADPH.

Genes annotated directly (1):
- DHDH (dihydrodiol dehydrogenase): enables, IEA

Identifier: GO:0050259
Parent terms: is a oxidoreductase activity, acting on the CH-OH group of donors, NAD or NADP as acceptor
